Phenotype: metal resistance: decreased (iron(2+))
Species: Saccharomyces cerevisiae S288C
Database: Saccharomyces Genome Database phenotype annotations
Parent terms: is a metal resistance: decreased

Genes whose perturbation gives this phenotype (2):
- SLT2 (mitogen-activated serine/threonine-protein kinase SLT2): null, classical genetics, sensitive to high iron concentrations PMID:33549702
- YFH1 (ferroxidase): null, classical genetics PMID:17186026
